# neurogenic field

Organism: Danio rerio
Source: ZFIN single-gene phenotypes, by affected structure or process
Aspect: zebrafish anatomy

Portion of tissue fated to develop into neurogenic placode.

Genes whose perturbation gives this phenotype (2):
- foxi1 (forkhead box i1): (posterior region decreased amount) TU + MO2-foxi1 ZDB-PUB-140722-10; (apoptotic process increased process quality) foxi1<m809/m809> ZDB-PUB-030527-21
- gata3 (GATA binding protein 3): (decreased amount) TU + MO1-gata3 ZDB-PUB-140722-10

Further genes annotated to more specific terms (1):
fgf3

Identifier: ZFA:0007059
Synonyms: neurogenic fields
Parent terms: is a anatomical entity; is a portion of tissue
Child terms with annotated genes: epibranchial field (3)
